Set: 5'-3' RNA polymerase activity (GO:0034062)
Species: Caenorhabditis elegans
Database: WormEnrichr library GO Molecular Function GeneRIF Predicted zscore
Set type: genes predicted for the term from their co-expression with genes already linked to it

Genes (200):
mre-11, xpf-1, rbc-2, arid-1, rme-2, wnk-1, bris-1, F41H10.3, mask-1, lin-36, gex-3, gld-1, wee-1.3, sur-2, chs-1, let-711, dhhc-8, rict-1, cbd-1, inpp-4B, wdr-5.3, Y53F4B.9, nte-1, C01F1.6, fnip-2,
mel-28, klp-19, Y56A3A.16, him-6, nos-3, ztf-20, pqn-59, gls-1, B0432.8, wrn-1, sep-1, unc-71, tbc-20, gpa-16, hrpu-1, fcho-1, memi-1, ppm-1.D, rsa-2, puf-8, M106.2, cnk-1, H05L14.2, F31F6.2, pcf-11,
M04F3.5, apc-17, wago-1, psme-4, acs-13, lat-1, nmy-2, rom-4, nhl-2, ama-1, ZK688.5, pis-1, Y59A8B.21, F20G4.2, kin-18, rbm-26, hmp-2, Y41D4B.4, pod-1, cyld-1, maco-1, M03C11.3, npp-7, smc-6, F26F2.7,
Y48G1C.8, ect-2, efa-6, F45F2.10, bltp-2, Y35H6.3, pole-1, kin-4, rga-4, T19B4.5, dagl-2, T11G6.5, Y48G1BL.5, phkb-1, Y73B3A.1, pqn-20, gld-4, C32D5.10, C50F2.2, C06A1.4, smc-4, cip-2A, par-3, hpo-40, F26G1.1,
vab-1, pdzd-8, sec-16A.1, rskn-1, ddl-2, B0511.12, mtm-10, M01F1.8, mex-1, hcp-1, nos-1, unc-40, K12D12.5, npp-9, Y57A10A.31, dog-1, F56C9.10, clk-2, znf-236, wve-1, sqv-5, scc-2, lin-41, mrp-4, mrp-7,
C14B1.7, par-4, zyg-8, npp-3, lin-45, pqn-87, Y50D4C.5, ptc-1, ubxn-3, lem-2, dgk-4, cmtr-1, set-9, glp-1, ced-5, Y65A5A.2, nefr-1, rrf-3, cpg-1, rga-3, attf-3, ints-1, F53F8.5, tsct-2, Y55B1AR.2,
M01B12.4, zyg-9, mip-2, Y45G5AM.9, snrp-200, athp-1, angl-1, npp-14, rmh-1, cye-1, C10G11.6, Y79H2A.3, sas-1, pid-5, F19B10.5, ints-2, parp-1, slmp-1, Y92H12BR.7, sinh-1, sel-5, msh-6, xpc-1, cgh-1, bath-40,
snf-6, let-765, F31F6.1, W04A8.6, Y34D9A.7, gla-3, gsox-1, rev-3, eel-1, ced-3, C50E3.5, ssl-1, rnp-8, Y50D7A.8, dock-11, dna-2, R119.1, picd-1, hrde-1, D1044.6, scpr-1, chl-1, puf-10, taf-6.2, pigw-1
